# Dsl1/NZR complex

Organism: Drosophila melanogaster
Source: Gene Ontology annotations
Aspect: cellular component
Evidence codes: IBA biological aspect of ancestor; IEA electronic annotation; ISS sequence or structural similarity

A multisubunit tethering complex, i.e. a protein complex involved in mediating the initial interaction between vesicles and the membranes with which they fuse, that is involved in trafficking from the Golgi apparatus to the ER. In Saccharomyces cerevisiae the Dsl1p complex contains Dsl1p, Tip20p, and Sec39p.

Genes annotated directly (2):
- Zw10 (Zeste-white 10): part of, ISS; IBA
- Rint1 (RAD50 interactor 1): part of, IEA; ISS; IBA

Identifier: GO:0070939
Synonyms: Dsl1p complex; NZR complex
Parent terms: is a vesicle tethering complex; is a endoplasmic reticulum protein-containing complex
